# ZNF133 (zinc finger protein 133)

Organism: Homo sapiens
Source: ChEA3, Enrichr query co-occurrence library
Content: the 300 genes that most often appear with the factor in gene lists submitted for enrichment analysis

Co-occurring genes (297):
NCOA3, EGR1, HOOK2, BHLHE40, ITM2C, GNPDA1, LRIG1, PRKCSH, PITRM1, DDIT4, SERPINB8, PRNP, CTDSP2, COLEC11, DPYSL2, PXDN, ZFHX3, ID1, HHAT, AURKB, NEURL1, CHD6, SMIM29, PKN1, DMTF1,
FOS, TRAF3, B3GNT2, IGF2R, TRIB3, MELTF, EPRS1, CELSR1, FEM1C, JAG1, PIGU, TPM1, OSER1, ZKSCAN1, FAT1, MYC, DHRS3, FANCA, CHD9, POLR1G, SOX4, SRCAP, NRIP1, ZMYND8, TXNIP,
ZNF692, PTP4A3, ZNF331, ZNF248, HOOK1, PDPK1, SLC2A1, ID3, PGF, SMAD7, ZFP90, FZD9, LGALS3BP, LCOR, ZNF337, PMAIP1, NFKBIA, PHF21A, ZFP64, KAT6B, DDIT3, VEGFA, ACADM, TNS3, ABCC5,
GSN, THBS1, KMT2C, MEF2C, KLHL24, CPNE1, LDLR, CCNB1IP1, CRIM1, PFKFB3, ASXL1, CEBPB, SCMH1, ZNF691, VSIG2, TGIF1, ZNF226, NR3C1, SPRY2, ETV5, PAQR8, INTS3, JUN, TCF7L2, DDR2,
CHEK2, GADD45A, PCDHB16, CITED2, WSB1, ATF3, KLF6, AP1G2, PBX1, BAZ2B, PBX3, ITGA6, ERRFI1, MEIS1, VCAN, CEMIP2, DNPEP, SLC38A1, SULF2, MAFB, NFKB1, ETV4, PLK2, ATP1B1, PNISR,
MRPS7, RGS2, POLR1B, TSEN2, SRSF6, CDK6, CCND1, EFNB2, SESN1, TRPS1, NDRG1, ETS2, BRWD1, RXRA, GADD45B, FN1, ATP2B4, DIDO1, SLC7A11, ISG15, SMAD3, PLXNB1, NCOA1, LETMD1, ZBTB20,
TP53BP1, CDKN1A, STK36, FLRT3, KAT14, THBS3, IRS2, BCLAF1, LONP1, ZNF280D, MEIS2, FRAS1, ZC3H4, POPDC1, BCL11A, ATXN1, TSC22D1, CBLB, CD44, CDC25B, CPEB4, IRF2BPL, ZNF302, PSMA7, AHSA2P,
NFIL3, EPAS1, SVIL, DUSP5, PPP1R15A, MYCBP2, TNC, DDOST, TGFBR3, ASNS, FANCL, CBFA2T2, STX16, HMGCL, DHX8, ZBTB38, RBM6, TNFAIP3, FZD2, NAMPT, TOGARAM1, CARMIL1, EFR3A, DUSP12, IFIT2,
ZNF335, ZNF32, JARID2, FHL2, IER5, ASS1, PKIA, TLE1, ZNF292, KLF4, AUTS2, IGF1R, ADM, MT2A, GRB10, XBP1P1, PYCR1, PIK3R1, LUC7L, ABLIM1, ANXA1, ATXN2, PLTP, EFNA2, IVNS1ABP,
PHF20, DPH5, INSIG1, MRPS12, AARS1, JMJD1C, CCL2, HBP1, PTPRM, NREP, SMARCAL1, TFPI, MRTFA, GTF2I, MBD1, GAS6, SLC7A5, IRF1, FADS1, CDK13, ENC1, PRICKLE1, KLF9, ZNF74, ABTB2,
ADNP, PTBP2, CUX1, CCDC92, ANKRD11, RHOB, ZNF184, KHDC4, ZNF516, ZNF608, AHNAK, JUND, CREBBP, MLLT10, PDE4DIP, MXD4, CREB5, ITPR1, PTCH1, LRATD2, CBX7, HMGCS1, MTCH1, GTF2IRD1, RRS1,
STK39, DDB2, NINL, SDC4, TBCK, HEY1, RERE, CHD7, PARP12, BMAL1, NUCB2, SORL1, PLOD2, ARID5B, HDAC9, RHOBTB3, ZFP36L2, ZNF227, CEP162, ZNF606, ZNF91, PLPPR3
